Organism: Homo sapiens
Source: Human Phenotype Ontology gene annotations

Genes with this phenotype in their diseases (1):
- FGD1 (FYVE, RhoGEF and PH domain containing 1): Aarskog-Scott syndrome, X-linked (OMIM:305400)

Phenotype: Cervical spine hypermobility
Identifier: HP:0003318
Synonyms: Cervical spine joint hypermobility
Parent terms: is a Abnormality of the cervical spine
